Curated Gene Ontology annotations of one organism
Evidence codes: EXP inferred from experiment

extracellular region (cellular component, GO:0005576)
- P0CD67 (Bombolitin-6): located in, EXP PMID:16626777

Organism: Bombus lapidarius
